GO term: double-stranded DNA 3'-5' DNA exonuclease activity
Species: Homo sapiens
Database: Gene Ontology annotations
Description: Catalysis of the sequential cleavage of mononucleotides from a free 3' terminus of a double-stranded DNA molecule.
Identifier: GO:0008311
Synonyms: double-stranded DNA 3'-5' exodeoxyribonuclease activity
Parent terms: is a 3'-5'-DNA exonuclease activity; is a double-stranded DNA exodeoxyribonuclease activity
Aspect: molecular function
Evidence codes: EXP inferred from experiment; IBA biological aspect of ancestor; IDA direct assay; IEA electronic annotation

Genes annotated directly (5):
- APEX1 (apurinic/apyrimidinic endodeoxyribonuclease 1): enables, EXP PMID:11832948; IEA; IBA
- APEX2 (apurinic/apyrimidinic endodeoxyribonuclease 2): enables, EXP PMID:16687656; EXP PMID:19443450; EXP PMID:32516598; IEA; 1 more
- RAD9A (RAD9 checkpoint clamp component A): enables, EXP PMID:10713044; IEA
- TREX1 (three prime repair exonuclease 1): enables, EXP PMID:10391904; IDA (part of negative regulation of cGAS/STING signaling pathway; occurs in endoplasmic reticulum membrane) PMID:33476576; IEA
- TREX2 (three prime repair exonuclease 2): enables, IEA
